Organism: Schizosaccharomyces pombe
Source: PomBase single-locus phenotype annotations

Genes whose perturbation gives this phenotype (10):
- atg1 (autophagy serine/threonine protein kinase Atg1): atg1-m14 (partial_amino_acid_deletion, Not assayed or wild type, microscopy) PMID:26696398
- atg14 (protein Atg14): atg14-22 (partial_amino_acid_deletion, Not assayed or wild type, microscopy) PMID:26696398
- atg7 (activating enzyme Atg7p): atg7-m1 (partial_amino_acid_deletion, Not assayed or wild type, microscopy) PMID:26696398
- dam1 (DASH complex subunit Dam1): dam1delta (deletion, microscopy) PMID:23770679
- dhc1 (dynein heavy chain, minus-end directed microtubule motor Dhc1): dhc1-d2 (unknown, Not assayed or wild type, microscopy) PMID:10366596
- dis1 (TOG/XMAP215 microtubule plus end tracking polymerase Dis1): dis1delta (deletion, microscopy) PMID:23770679
- gtb1 (gamma-tubulin): gtb1-93 (amino_acid_mutation, Not assayed or wild type, microscopy) PMID:15280226
- iss10 (protein Iss10): pir1-SD (amino_acid_mutation, Not assayed or wild type, transcript expression level) PMID:33574613
- mus81 (Holliday junction resolvase subunit Mus81): mus81delta (deletion, microscopy) PMID:20040574
- sgo2 (shugoshin Sgo2): sgo2delta (deletion, microscopy) PMID:14972679; sgo2delta (deletion, cell growth assay) PMID:14730319

Further genes annotated to more specific terms (23):
alp14, ark1, cnp1, cnp3, csm1, cut1, fbh1, klp5, klp6, mal3, mde2, meu13, mis12, mph1, rad21, rec10, rec11, rec12, rec7, rec8, shk2, skp1, ssm4

Phenotype: abnormal homologous chromosome segregation
A cellular process phenotype in which homologous chromosome segregation is abnormal. Homologous chromosome segregation is the process in which replicated homologous chromosomes are organized and then physically separated and apportioned to two sets during the first division of the meiotic cell cycle.
Identifier: FYPO:0004159
Synonyms: abnormal chromosome disjunction at meiosis I; abnormal chromosome segregation during meiosis I; abnormal homologous chromosome disjunction
Parent terms: is a abnormal meiosis; is a abnormal meiotic chromosome segregation
Child terms with annotated genes: unequal homologous chromosome segregation (20); abnormal meiotic homologous chromosome biorientation (3); lagging chromosomes during meiosis I (3); premature homologous chromosome segregation (2); abolished homologous chromosome segregation (1); abnormal homologous chromosome arm segregation (2); abnormal chromosome oscillation at meiotic metaphase I (2); abolished homologous chromosome movement at anaphase A (1)
